CHCHD7
Homo sapiens, miEAA, NPInter mature

microRNAs (50):
hsa-miR-873-5p, hsa-miR-532-3p, hsa-miR-1260a, hsa-miR-26a-2-3p, hsa-miR-199b-3p, hsa-miR-495-3p, hsa-miR-26b-3p, hsa-miR-181b-5p, hsa-miR-297, hsa-miR-624-3p, hsa-miR-200b-3p, hsa-miR-885-3p, hsa-miR-3180-3p, hsa-miR-499a-3p, hsa-miR-181d-5p, hsa-miR-4272, hsa-miR-200a-3p, hsa-miR-4328, hsa-miR-452-3p, hsa-miR-20a-3p, hsa-miR-181c-3p, hsa-miR-4307, hsa-miR-1180-3p, hsa-miR-3121-3p, hsa-miR-802,
hsa-miR-544a, hsa-miR-548k, hsa-miR-629-3p, hsa-miR-339-5p, hsa-miR-4262, hsa-miR-4324, hsa-miR-1224-3p, hsa-miR-376a-3p, hsa-miR-3154, hsa-miR-466, hsa-miR-1260b, hsa-miR-199a-3p, hsa-miR-513a-3p, hsa-miR-1297, hsa-miR-181a-3p, hsa-miR-449c-3p, hsa-miR-567, hsa-miR-33a-3p, hsa-miR-146a-3p, hsa-miR-4263, hsa-miR-34b-3p, hsa-miR-376b-3p, hsa-miR-511-5p, hsa-miR-1298-5p, hsa-miR-633
